Transcription factor: LHX5 (LIM homeobox 5)
Species: Homo sapiens
Database: ChEA3 tissue library, colon
Content: genes co-expressed with the factor in samples of this tissue

Co-expressed genes (300):
MGAT5B APLP1 LINGO1 MSI1 BRSK1 GNG3 CELSR2 RCOR2 DPYSL5 PAX2 RHBDL3 TMSB15A KIF5A TUBB4A ATP1A3 DPYSL4 GPC2 NHLH1 NKAIN1 SPSB4 BSN SBK1 PCBP4 PAX6 NEUROD4
IGDCC3 FAM181A SCRT1 SCRT2 NALF2 WNT7B NCAN SEPTIN3 GDAP1L1 HCN4 PHF21B SOX3 FNDC5 KCNQ2 CRMP1 CACNG7 RAB6B FGFBP3 PLPPR3 DCX NEUROG1 CRABP1 CELF3 MYT1 SEMA5B
WNT7A KIF5C CAMKV BTBD17 TUBB2B ELAVL3 IGFBPL1 ADGRA1 SLIT1 IGLON5 GDF3 NSG2 STMN4 TRAPPC13P1 RP11-216N14.5 UNCX DCC SLC32A1 APC2 LRRC4B ROBO3 P2RX3 CCDC184 CNTN2 PRR36
INA HES5 TMEM151B TTYH1 MEGF10 TUBA1A CRB2 CADM4 VANGL2 CHRNA4 GAREM2 ANKRD13B MAP6 TAGLN3 LLGL1 ARK2C FABP7 NKAIN4 MEX3A IRX1 DISP3 PTPRS MACROH2A2 TMEM196 PTPRZ1
SLC6A5 PAX7 MEIS3 GPR173 LAMP5 BRSK2 C1QL4 MAGEL2 LRRN1 FAM171A2 SHOX2 B4GALNT4 LBX1 NEUROG2 LMX1B STMN2 NLGN2 MAP2 PAX3 HOXC10 ACTL6B KIF1A GPR50 ST8SIA2 STOX2
DIRAS1 ARHGAP33 RFX4 DLL3 HOXB1 NYAP1 SULT4A1 PDZD4 MAPK8IP2 SYT2 SOX1 CNTFR SLC17A6 PCDH8 SDK2 TMEFF1 GAP43 HOXC9 IRX3 SYT4 NKX6-1 GSX2 CASKIN1 DPF1 ZIC4
FIMP1 TUBB PPP1R17 FBLL1 NKX1-2 PTF1A CRYGC CSPG5 ZIC3 GDI1 PIANP OTP USP11 DNER DBX2 CRYGFP BCORL1 ASTN1 NCAM1 SYT3 MAGED4B GRIA2 ASPNAT RP11-546B8.6 POU3F3
MAPT ONECUT1 PJA1 CRYGEP ENO2 SLITRK1 CTNND2 ZBTB12 FAM219A EFNB3 CERS1 TKTL1 NACAD FSD1 CRYGD NES MPP2 TMEM59L TAFA5 DNMT3B ELAVL4 SALL2 BEX1 GAD2 GAL3ST3
ADGRB2 RND2 SMARCB1 ZMYM3 CCDC140 SLC7A3 CCDC160 TMEM132A KCNC1 UBE2O ISYNA1 SOX12 NUDT10 RGMA NHLH2 DBX1 C6orf118 MAGEE1 GABRQ ASIC4 SMO ZNF48 POU3F2 TUBB3 DBN1
NR2F1 CENPVL1 RP11-141O19.1 SPINDOC B4GALNT1 CBX1 PPFIA4 ELFN1 NLGN3 MLLT11 RGS8 SCUBE2 FBXL16 NAT14 NONO ZDHHC22 MAST1 DLG4 GREB1 TLCD3B ZIC1 NT5C3B SRRM3 PHC1P1 MAGEB2
LHX2 RTL5 CDH22 CELSR3 KLC2 CILP2 MSANTD3-TMEFF1 ARNT2 FAM131B DRD2 POU4F1 SOX2 LL0XNC01-240C2.1 C2CD4C GPM6B PLP1 SHISA7 ANKRD6 PALM TNNI3 CDK5R1 STMN3 HS6ST1 TNNT1 ZNF423
ASIC1 MAGED4 SEZ6L2 WASF1 LRRC55 NT5DC2 FBXL19 SLC4A3 WASF3 ELFN2 TMEM185AP1 NNAT FGF11 TNPO2 L1CAM SRRM4 RP11-281P11.1 SF3B2 ECEL1 HDAC6 TFAP2A ARVCF LMTK3 MDFI PNMA8A
